# abnormal cold stress response

Organism: Drosophila melanogaster
Source: FlyBase phenotype annotations (phenotypic class, or the anatomical structure affected)
Aspect: phenotypic class

Phenotype that is any abnormality in response to cold (GO:0009409). 'response to cold' is defined as: 'Any process that results in a change in state or activity of a cell or an organism (in terms of movement, secretion, enzyme production, gene expression, etc.) as a result of a cold stimulus, a temperature stimulus below the optimal temperature for that organism.'

Genes whose perturbation gives this phenotype (14):
- w (white): w<1118> PMID:34884779
- 5-HT1A (5-hydroxytryptamine (serotonin) receptor 1A): 5-HT1A<Δ5kb> PMID:21818550
- THADA (THADA): THADA<KO1> (adult stage) PMID:28399403
- Uhg4 (U snoRNA host gene 4): Uhg4<208-ΔA> (male) PMID:36451091; Uhg4<208-ΔF> (male) PMID:36451091
- Hsp23 (Heat shock protein 23): Hsp23<KO1> (adult stage) PMID:34562590; Hsp23<KO2> (adult stage) PMID:34562590
- subdued (subdued): subdued<MI15535> (larval stage, recessive) PMID:36688373
- svr (silver): svr<poi> (recessive) PMID:20386952; svr<1> (recessive) PMID:20386952
- brv1 (brivido-1): brv1<NP4486> PMID:21335241; brv1<L563STOP> (recessive) PMID:21335241
- wwk (white walker): wwk<MI03816> (larval stage, recessive) PMID:36688373
- CG33143 (uncharacterized protein): Idit<B6> PMID:37722048
- Fatp1 (Fatty acid transport protein 1): Fatp1<k10307> (dominant, female limited) PMID:22809097
- Hsp67Bc (Heat shock gene 67Bc): Hsp67Bc<0> PMID:32943578
- Ndg (Nidogen): Ndg<1> (adult stage) PMID:30260959; Ndg<2> (adult stage) PMID:30260959
- brv2 (brivido-2): brv2<W205STOP> (recessive) PMID:21335241

Identifier: FBcv:0000684
Synonyms: cold stress response defective
Parent terms: is a abnormal stress response; is a abnormal temperature response
